# hsa-miR-548j

Organism: Homo sapiens
Source: Harmonizome dataset TargetScan Predicted Conserved microRNA Targets
Set type: microRNA
Association: target gene-microRNA associations predicted using conserved miRNA seed sequences
Measurement: association by computational motif search

microRNA 548j. microRNAs (miRNAs) are short (20-24 nt) non-coding RNAs that are involved in post-transcriptional regulation of gene expression in multicellular organisms by affecting both the stability and translation of mRNAs. miRNAs are transcribed by RNA polymerase II as part of capped and polyadenylated primary transcripts (pri-miRNAs) that can be either protein-coding or non-coding. The primary transcript is cleaved by the Drosha ribonuclease III enzyme to produce an approximately 70-nt stem-loop precursor miRNA (pre-miRNA), which is further cleaved by the cytoplasmic Dicer ribonuclease to generate the mature miRNA and antisense miRNA star (miRNA*) products. The mature miRNA is incorporated into a RNA-induced silencing complex (RISC), which recognizes target mRNAs through imperfect base pairing with the miRNA and most commonly results in translational inhibition or destabilization of the target mRNA. The RefSeq represents the predicted microRNA stem-loop. [provided by RefSeq, Sep 2009] (NCBI Entrez Gene Database, 100313914)

Genes (665):
ARHGAP42, NOTUM, ZDHHC20, CCDC117, HECA, UQCRB, NFAT5, ANKH, NTF3, LACTB2, LRRC4B, DBI, WDR47, CECR2, BEND7, SDF4, BTG2, ME1, MOSPD1, RALA, U2AF2, NCOA5, ACTN4, SRI, SETD2,
MIER1, MAB21L2, NR3C2, CLIP4, LEF1, RETREG1, SPTBN1, HMGN2, UBE2A, ADGRB3, PPARG, OAZ1, BTG3, TMEM135, ANKRD10, TMF1, TOLLIP, TCEAL8, EPHA3, FOXA1, SON, LRRTM3, CSNK1E, MYCN, FCGR2B,
ANAPC1, ACSL6, IGSF11, PRRC1, CEP120, POPDC1, MAST3, BTC, RHOT1, GPR155, CCNT2, STYX, CCNB1, GCC2, RGPD4, RGPD8, TLK2, NFKB1, NAA15, PIGX, NIPA2, MKRN2, C6orf89, ATXN2L, MAPK6,
CBX3, TUT7, ARID2, LRIG1, MAML1, PREX1, MECP2, C8orf34, ATXN2, KLHL36, TCAF1, DDIT4, TOR1AIP1, CNIH1, RALGPS1, PIAS3, CELF1, MIDEAS, FAM114A1, METAP1, RPS6KA6, BCL2L2, SH3BGRL, CHD9, RHOBTB1,
PRPF40A, TCF12, DLGAP2, MRPS23, FZD7, IVNS1ABP, ACAP2, PPP1R27, TOMM20, UBE4A, SEC61A2, PRKCI, CYP3A4, SOX5, ARMCX3, NRXN1, LYSMD4, HTR4, IRS1, MBNL2, RAB1A, PIAS1, PITX2, TAF4, MAGT1,
LARP4, GNA13, FAM135A, RESF1, SPOCK3, MEIS2, KLF15, CCNA2, MKLN1, LMX1A, ILF3, SRSF3, RRAGD, ATXN7, ZNF395, SLC6A14, FAM193B, RMND5A, THSD7A, ZNF654, NEDD4L, ZBTB11, LRP1B, POLR2H, MMUT,
SEMA3C, PAIP2B, BOD1L1, TTC13, NEGR1, ZCCHC10, GNPTAB, TCF24, GABPA, SREK1, PXDN, PARP8, SOX18, ZNF608, ZDHHC21, SLC24A3, GRB10, CAMSAP2, CDH17, CAV1, HMBOX1, PPP5C, FLT1, ADK, AHSA2P,
RGS7BP, ASCL1, ABHD2, TXLNG, ETF1, FLYWCH2, DMC1, EP300, SMCHD1, LHX2, ANP32B, DIS3, TIFAB, JARID2, OSBPL2, PTPRG, CHTOP, U2SURP, TXNDC15, SPAG9, KLF9, CCP110, JAZF1, XPNPEP3, PLEKHA8,
MCC, PROSER1, KHSRP, ELOA, FAXC, PIGW, DUSP7, DLG5, NEFM, UBQLN2, MATR3, SOX14, CNR1, CRACD, FLRT3, RYR3, ADAMTS17, PROM1, OSR1, ASXL2, HIVEP2, BRD1, MAFB, TRA2B, CEP19,
NAV3, ARL6IP6, ZCCHC14, DSTN, FAM13B, TOP2A, RIMS1, PPP1R2, REV3L, BAZ2B, GTF2E2, ZCCHC8, S1PR1, ADARB1, ZFYVE26, CDC42BPB, MTF1, PRDM1, YME1L1, UGDH, FMNL2, SAMTOR, KITLG, SLC1A3, TM9SF3,
ELL2, ZNF503, SLC30A5, ZFTA, TMED7, EGR1, FGF5, CISD2, ADAMTS9, TNKS2, SUPT7L, SH2D1A, PAPOLG, TRPC1, BMI1, DVL3, TADA1, SESTD1, COMMD3-BMI1, CEP350, SECISBP2L, METTL8, TTC39C, IGSF3, AUTS2,
TMX3, HOXB8, KRIT1, GPD2, CHD5, PPP4R4, EEA1, PPM1L, GRIP1, FLVCR2, SERINC5, SERBP1, CD81, INSM1, SMAD1, RGMB, DOCK2, MAPRE1, PGCKA1, LY75, LSAMP, PRNP, SMOC2, FAM133A, LRP2,
RASSF8, NOVA1, DIP2B, INTS6, CNTLN, SFMBT2, RAB2A, MATN1, WASF2, NUDT21, REEP5, IL7, RAB6B, TIMM17A, ZC3H6, CADM1, NACC2, MEX3D, RHOBTB3, CDS1, CPSF6, RAB11A, PRKAA1, PLPP5, HDAC4,
SLC7A8, MBLAC2, NLK, ZSWIM6, ARCN1, VPS26A, ACSL3, UBE2K, CDIN1, SEL1L3, UBE2D2, TNFRSF19, GLYATL3, TMEM255A, PRKAG2, IPMK, IL11, HNRNPDL, TNS1, STAT3, BRD3, ADAMTS1, RIC1, DDX5, C6orf120,
GK, HYCC1, HLTF, GATAD1, MAML3, PDCD6, RFC5, NOL4, EPDR1, PEX11B, HOXB3, CELF5, KCNJ3, CLEC4D, LRRC56, MPRIP, MBNL1, PCLO, VDR, PPHLN1, CLCA2, CCDC89, PSMG1, CSNK1D, ANGEL2,
CCNG2, N4BP2, NFYB, RHOQ, CTDSPL2, TAOK3, ANAPC16, USP25, FOXG1, PRELID3B, KCMF1, OTUD6B, RAI14, FZD3, ZIC1, IRF1, SIK1, CAB39, SP3, LRRC8D, FAT4, SERTAD4, ZBTB44, MAP2K4, SIX4,
TNRC6C, KLHDC10, RPGRIP1L, TFAP2A, KAT6A, NAP1L1, BTF3L4, ATAD2, BCL2L13, ZFPM2, MKX, ETV1, PPP3R1, ZNF200, XIAP, BAX, MGAT4B, NOTCH2, FLRT2, NDC1, CACNA2D3, LCP1, SIPA1L2, PLCXD3, DCUN1D3,
CLCN5, CCNY, FAM76B, GAS7, ZEB2, SPCS2, PDE4D, CLCN4, GJC1, STT3A, MBD2, IPO11, PTGFRN, HNRNPA2B1, EIF4H, ZFR, BICRAL, KDM5A, CELF3, PKD2, CHURC1, IGF2BP3, DIAPH2, HEATR1, SOX11,
CDK6, ATG13, BRWD1, PPP2R5E, ZMIZ1, KCNG3, PEX3, TBC1D12, PLAT, NUP50, ALS2, GSE1, ARHGEF3, OTX2, GULP1, GOLGA3, RAB7A, PAXBP1, DLG3, KPNA4, MTPN, FIGN, ENPEP, ZNF322, RFXAP,
PPARGC1B, CTCFL, SELENOT, ANKRD17, ANKIB1, RIC8B, C9orf40, STX7, TMCC3, NHLH2, PHTF2, MTDH, MTMR6, EIF2S2, OSBPL11, PRDM10, DUSP9, CD274, CRPPA, TFDP2, BLOC1S2, HNRNPA3, WIPF1, STAG2, YIPF5,
ACVR2A, SCN1A, KLF3, L3MBTL4, TRAK2, ZNF148, ZNF518B, LIMS1, MYO10, THRAP3, PHF21A, CAPN7, DPH6, MIMS1, PPP2CA, HOMER1, BRWD3, TENM1, CREBZF, ZFHX3, SCD5, TMTC1, BCLAF3, ZFAND5, ZMYND11,
C2CD2, EXOC5, DOT1L, CD44, PTP4A1, PTCH1, IPO5, MAST4, KMT2C, IKZF1, ALG9, PTCD3, RAB8B, BCL9, C4orf46, ARHGAP26, TGFB2, SYNCRIP, CUX1, KCNQ5, MTCL2, TRAM2, FRS2, LPIN1, TSHZ2,
CHD7, SLC7A11, GNAI3, TNKS, ARHGEF6, KCNN3, PHLDA1, G6PC1, ELAVL1, ATP6V0A2, USP46, MIER3, PTPRJ, SHISA2, ANKRD22, DSC3, SCN3A, SLC31A1, FAM53B, LPP, INTS2, PBX2, ONECUT2, MTPAP, FBXO32,
PHIP, SRCIN1, MYT1L, FRMPD4, SETD1B, HBEGF, ATXN7L1, IKZF2, SLC23A2, DYNC1LI2, RSBN1, PARM1, CSNK1G1, SLC5A3, GPCPD1, GOPC, SLC25A30, GATAD2B, UBASH3B, TNRC6B, ZBTB34, DENND1B, SYT4, MAFG, TOR1AIP2,
DCTN5, MTMR3, PCGF3, ZBTB21, FAM168B, ZBTB39, E2F3, ULK2, THRB, MYO5A, NCOA1, RUNX1T1, CACUL1, MCTP2, MAP4K4, QKI, IL6ST, FNDC3B, ABCA5, TNPO1, DCUN1D5, CPLX2, AP1S3, VAPA, C11orf87,
RORA, SREK1IP1, DCP1A, ING5, MGAT4A, BCL11B, ITIH5, MAF, SMAD4, DOCK3, ACVR2B, GDNF, DNAJC3, CCDC50, KLHL3, IGF1, CCDC71L, NUS1, TEAD1, LIFR, ZNF831, GLIPR1, KPNA1, ARK2N, TCF4,
CAPRIN1, DDHD1, STRN, PCNX1, PURB, PRTG, SHANK2, LCOR, USP37, HS2ST1, PDE5A, MED12L, MED1, C1orf21, NFIA

Link: http://www.targetscan.org/cgi-bin/targetscan/vert_70/targetscan.cgi?mirg=hsa-miR-548j
